Organism: Homo sapiens
Source: HGNC gene groups

Members (33):
MAP1LC3A ATG13 ATG2A ATG12 ATG4D WIPI1 ULK2 ATG4C ATG9B SNX30 ATG5 SNX4 GABARAPL1 ATG2B MAP1LC3C ATG16L2 GABARAP ATG4B ULK1 BECN1 GABARAPL2 ATG7 MAP1LC3B2 RB1CC1 ATG14
ATG101 ATG4A MAP1LC3B WIPI2 ATG10 ATG3 ATG16L1 ATG9A

Gene group: Autophagy related (ATG)
References: PMID:14536056.
Identifier: HGNC group 1022
